Organism: Homo sapiens
Source: Harmonizome dataset Pathway Commons Protein-Protein Interactions
Set type: interacting protein
Association: protein-protein associations from low-throughput or high-throughput protein-protein interaction data
Measurement: association by data aggregation

Genes (121):
- HELLS (helicase, lymphoid specific)
- RPS27L (ribosomal protein S27 like)
- E2F3 (E2F transcription factor 3)
- RHOT2 (ras homolog family member T2)
- DDX21 (DExD-box helicase 21)
- RFC1 (replication factor C subunit 1)
- CTNNB1 (catenin beta 1)
- TFRC (transferrin receptor)
- NUP98 (nucleoporin 98 and 96 precursor)
- NDUFS1 (NADH:ubiquinone oxidoreductase core subunit S1)
- ACADS (acyl-CoA dehydrogenase short chain)
- SLC25A3 (solute carrier family 25 member 3)
- SCD (stearoyl-CoA desaturase)
- DHCR7 (7-dehydrocholesterol reductase)
- SLC25A4 (solute carrier family 25 member 4)
- TNXB (tenascin XB)
- L3MBTL3 (L3MBTL histone methyl-lysine binding protein 3)
- HSPA9 (heat shock protein family A (Hsp70) member 9)
- PGAP1 (post-GPI attachment to proteins inositol deacylase 1)
- SLC25A6 (solute carrier family 25 member 6)
- HSPA6 (heat shock protein family A (Hsp70) member 6)
- IMMT (inner membrane mitochondrial protein)
- NOC2L (NOC2 like nucleolar associated transcriptional repressor)
- CCDC9 (coiled-coil domain containing 9)
- ZNF148 (zinc finger protein 148)
- KRT14 (keratin 14)
- RBSN (rabenosyn, RAB effector)
- ATP2A2 (ATPase sarcoplasmic/endoplasmic reticulum Ca2+ transporting 2)
- AFG3L2 (AFG3 like matrix AAA peptidase subunit 2)
- KDM1A (lysine demethylase 1A)
- XRCC5 (X-ray repair cross complementing 5)
- AHCTF1 (AT-hook containing transcription factor 1)
- RAB13 (RAB13, member RAS oncogene family)
- ITGB1 (integrin subunit beta 1)
- INTS5 (integrator complex subunit 5)
- DHX33 (DEAH-box helicase 33)
- HNRNPU (heterogeneous nuclear ribonucleoprotein U)
- PARP1 (poly(ADP-ribose) polymerase 1)
- AGPAT5 (1-acylglycerol-3-phosphate O-acyltransferase 5)
- MYO1C (myosin IC)
- KAT2A (lysine acetyltransferase 2A)
- TRIM28 (tripartite motif containing 28)
- RHOT1 (ras homolog family member T1)
- KRT9 (keratin 9)
- ZBED4 (zinc finger BED-type containing 4)
- NUP93 (nucleoporin 93)
- XRCC6 (X-ray repair cross complementing 6)
- ATP1A1 (ATPase Na+/K+ transporting subunit alpha 1)
- CEBPZ (CCAAT enhancer binding protein zeta)
- LMNA (lamin A/C)
- IMPA1 (inositol monophosphatase 1)
- SMARCA1 (SNF2 related chromatin remodeling ATPase 1)
- RPS3 (ribosomal protein S3)
- ENOX2 (ecto-NOX disulfide-thiol exchanger 2)
- MYO1B (myosin IB)
- NUCLEOLIN (nucleolin multifunctional protein)
- TCF7L2 (transcription factor 7 like 2)
- DDX41 (DEAD-box helicase 41)
- SFMBT1 (Scm like with four mbt domains 1)
- INTS6 (integrator complex subunit 6)
- LBR (lamin B receptor)
- DHX9 (DExH-box helicase 9)
- SHOC2 (SHOC2 leucine rich repeat scaffold protein)
- HADHA (hydroxyacyl-CoA dehydrogenase trifunctional multienzyme complex subunit alpha)
- ATAD3A (ATPase family AAA domain containing 3A)
- SEC61A1 (SEC61 translocon subunit alpha 1)
- PRKDC (protein kinase, DNA-activated, catalytic subunit)
- DOCK8 (dedicator of cytokinesis 8)
- NUP205 (nucleoporin 205)
- HSPA5 (heat shock protein family A (Hsp70) member 5)
- APP (amyloid beta precursor protein)
- TRIM23 (tripartite motif containing 23)
- STT3A (STT3 oligosaccharyltransferase complex catalytic subunit A)
- SP1 (Sp1 transcription factor)
- SLC16A3 (solute carrier family 16 member 3)
- KRT1 (keratin 1)
- CLASP1 (cytoplasmic linker associated protein 1)
- POLG (DNA polymerase gamma, catalytic subunit)
- PCLO (piccolo presynaptic cytomatrix protein)
- DDB1 (damage specific DNA binding protein 1)
- NOLC1 (nucleolar and coiled-body phosphoprotein 1)
- EFTUD2 (elongation factor Tu GTP binding domain containing 2)
- MYO6 (myosin VI)
- ADGRF5 (adhesion G protein-coupled receptor F5)
- NCAPG (non-SMC condensin I complex subunit G)
- SUN2 (Sad1 and UNC84 domain containing 2)
- PMM1 (phosphomannomutase 1)
- MYBBP1A (MYB binding protein 1a)
- MATR3 (matrin 3)
- SLC27A4 (solute carrier family 27 member 4)
- ALB (albumin)
- NAT10 (N-acetyltransferase 10)
- TECR (trans-2,3-enoyl-CoA reductase)
- TCERG1 (transcription elongation regulator 1)
- NOTCH3 (notch receptor 3)
- INTS3 (integrator complex subunit 3)
- SLC25A5 (solute carrier family 25 member 5)
- GPD2 (glycerol-3-phosphate dehydrogenase 2)
- HLTF (helicase like transcription factor)
- NUMA1 (nuclear mitotic apparatus protein 1)
- RB1 (RB transcriptional corepressor 1)
- AKAP8 (A-kinase anchoring protein 8)
- WRN (WRN RecQ like helicase)
- MSH2 (mutS homolog 2)
- SMPD4 (sphingomyelin phosphodiesterase 4)
- CPT1A (carnitine palmitoyltransferase 1A)
- SLC2A1 (solute carrier family 2 member 1)
- LRPPRC (leucine rich pentatricopeptide repeat containing)
- UBA52 (ubiquitin A-52 residue ribosomal protein fusion product 1)
- CTNNA1 (catenin alpha 1)
- NPLOC4 (NPL4 homolog, ubiquitin recognition factor)
- SLC25A10 (solute carrier family 25 member 10)
- EEF1A1 (eukaryotic translation elongation factor 1 alpha 1)
- ZNF300 (zinc finger protein 300)
- ZC3H11A (zinc finger CCCH-type containing 11A)
- TRRAP (transformation/transcription domain associated protein)
- TMEM33 (transmembrane protein 33)
- GTPBP2 (GTP binding protein 2)
- UBC (ubiquitin C)
- ALPI (alkaline phosphatase, intestinal)
- MSH6 (mutS homolog 6)

Gene list: GPAM
glycerol-3-phosphate acyltransferase, mitochondrial. This gene encodes a mitochondrial enzyme which prefers saturated fatty acids as its substrate for the synthesis of glycerolipids. This metabolic pathway's first step is catalyzed by the encoded enzyme. Two forms for this enzyme exist, one in the mitochondria and one in the endoplasmic reticulum. Two alternatively spliced transcript variants have been described for this gene. [provided by RefSeq, Oct 2011] (NCBI Entrez Gene Database, 57678)
Link: http://www.ncbi.nlm.nih.gov/gene/57678
